GO term: cellular response to high light intensity
Species: Gallus gallus
Database: Gene Ontology annotations
Description: Any process that results in a change in state or activity of a cell (in terms of movement, secretion, enzyme production, gene expression, etc.) as a result of a high light intensity stimulus.
Identifier: GO:0071486
Parent terms: is a response to high light intensity; is a cellular response to light intensity
Aspect: biological process
Evidence codes: IEA electronic annotation

Genes annotated directly (1):
- SLC24A4 (solute carrier family 24 member 4): involved in, IEA
